Organism: Xenopus laevis
Source: Gene Ontology annotations
Aspect: molecular function
Evidence codes: IEA electronic annotation

Genes annotated directly (2):
- aldh5a1.L: enables, IEA
- aldh5a1.S: enables, IEA

GO term: succinate-semialdehyde dehydrogenase [NAD(P)+] activity
Catalysis of the reaction: succinate semialdehyde + NAD(P)+ + H2O = succinate + NAD(P)H + H+.
Identifier: GO:0009013
Parent terms: is a oxidoreductase activity, acting on the aldehyde or oxo group of donors, NAD or NADP as acceptor
Child terms with annotated genes: succinate-semialdehyde dehydrogenase (NAD+) activity (2)
